Organism: Drosophila melanogaster
Source: Alliance of Genome Resources disease annotations
Evidence codes: IEA electronic annotation

Associated genes (1):
- stv (starvin): implicated via orthology, IEA based on BAG3 (Hsa), bag3 (Dre)

Disease: myofibrillar myopathy 6
A myofibrillar myopathy that is characterized by onset in the first decade of progressive generalized and proximal muscle weakness, respiratory insufficiency, cardiomyopathy, and skeletal deformities related to muscle weakness and that has material basis in heterozygous mutation in the BAG3 gene on chromosome 10q26.
Identifier: DOID:0080097
Synonyms: BAG3-related myofibrillar myopathy; MFM6
Parent terms: is a autosomal dominant disease; is a myofibrillar myopathy
